GO term: regulation of organelle transport along microtubule
Species: Gallus gallus
Database: Gene Ontology annotations
Description: Any process that modulates the frequency, rate or extent of organelle transport along microtubule.
Identifier: GO:1902513
Synonyms: regulation of microtubule-based organelle localization
Parent terms: is a regulation of intracellular transport; is a regulation of microtubule-based movement
Regulates: regulates organelle transport along microtubule
Child terms with annotated genes: regulation of vesicle transport along microtubule (2)
Aspect: biological process
Evidence codes: IEA electronic annotation

Genes annotated directly (1):
- LAMP1 (lysosomal associated membrane protein 1): involved in, IEA

Further genes annotated to more specific terms (2):
BORCS5, STK11
